puparial adhesion
Drosophila melanogaster, Gene Ontology annotations

The adhesion of the puparia of Diptera to their substrate; normally effected by a 'glue' secreted by the larval salivary gland and expectorated at the time of pupariation.

Identifier: GO:0007594
Parent terms: is a multicellular organism adhesion to substrate; part of molting cycle, chitin-based cuticle
Aspect: biological process
Evidence codes: IEP expression pattern; IMP mutant phenotype; ISS sequence or structural similarity

Genes annotated directly (9):
- Sgs7 (Salivary gland secretion 7): involved in, IEP PMID:825230
- Sgs3 (Salivary gland secretion 3): involved in, IEP PMID:825230
- Sgs5 (Salivary gland secretion 5): involved in, IEP PMID:825230
- Sgs4 (Salivary gland secretion 4): involved in, IEP PMID:825230
- Swip-1 (Swiprosin-1): acts upstream of, IMP PMID:36727484
- Sgs8 (Salivary gland secretion 8): involved in, IEP PMID:825230
- Sgs1 (Salivary gland secretion 1): involved in, IEP PMID:10511555; IEP PMID:825230
- Sgs5bis (Sgs5bis): involved in, ISS PMID:30696414
- Eig71Ee (Ecdysone-induced gene 71Ee): involved in, IEP PMID:15544943; ISS PMID:8568884
